# Atypical Hemolytic Uremic Syndrome

Organism: Homo sapiens
Source: Harmonizome dataset CTD Gene-Disease Associations
Set type: disease
Association: gene-disease associations by manual literature curation
Measurement: association by literature curation

Genes (9):
CFH, CFI, CFB, THBD, DGKE, CFHR3, CFHR1, CD46, C3

Link: http://ctdbase.org/detail.go?type=disease&acc=MESH:D065766
